Organism: Homo sapiens
Source: Gene Ontology annotations
Aspect: biological process
Evidence codes: IEA electronic annotation; ISS sequence or structural similarity

Genes annotated directly (2):
- CAMK2A (calcium/calmodulin dependent protein kinase II alpha): involved in, ISS; IEA
- MGLL (monoglyceride lipase): involved in, ISS

GO term: regulation of endocannabinoid signaling pathway
Any process that modulates the frequency, rate or extent of endocannabinoid signaling pathway.
Identifier: GO:2000124
Synonyms: regulation of endocannabinoid signalling pathway
Parent terms: is a regulation of G protein-coupled receptor signaling pathway
Regulates: regulates endocannabinoid signaling pathway
